Organism: Homo sapiens
Source: miEAA, GO Annotations indirect mature

microRNAs (172):
hsa-let-7b-5p hsa-miR-1-3p hsa-miR-100-5p hsa-miR-101-3p hsa-miR-10b-5p hsa-miR-1180-5p hsa-miR-1193 hsa-miR-1197 hsa-miR-1199-5p hsa-miR-122-5p hsa-miR-1247-3p hsa-miR-1250-3p hsa-miR-128-3p hsa-miR-1305 hsa-miR-140-3p hsa-miR-153-5p hsa-miR-15a-5p hsa-miR-15b-5p hsa-miR-16-2-3p hsa-miR-16-5p hsa-miR-181a-5p hsa-miR-181b-5p hsa-miR-181c-5p hsa-miR-181d-5p hsa-miR-185-5p
hsa-miR-18a-3p hsa-miR-18a-5p hsa-miR-18b-5p hsa-miR-192-3p hsa-miR-192-5p hsa-miR-193b-3p hsa-miR-195-3p hsa-miR-195-5p hsa-miR-1976 hsa-miR-19a-3p hsa-miR-19a-5p hsa-miR-19b-1-5p hsa-miR-19b-2-5p hsa-miR-19b-3p hsa-miR-204-3p hsa-miR-2052 hsa-miR-20a-5p hsa-miR-21-5p hsa-miR-2116-3p hsa-miR-2116-5p hsa-miR-214-3p hsa-miR-215-5p hsa-miR-216a-3p hsa-miR-22-5p hsa-miR-221-3p
hsa-miR-2392 hsa-miR-2467-3p hsa-miR-25-3p hsa-miR-26b-5p hsa-miR-27a-3p hsa-miR-27b-3p hsa-miR-302b-5p hsa-miR-302d-5p hsa-miR-30a-5p hsa-miR-30c-2-3p hsa-miR-3123 hsa-miR-3135b hsa-miR-3153 hsa-miR-3162-5p hsa-miR-32-5p hsa-miR-335-5p hsa-miR-3619-5p hsa-miR-363-3p hsa-miR-3652 hsa-miR-3662 hsa-miR-3664-5p hsa-miR-367-3p hsa-miR-3681-3p hsa-miR-375-3p hsa-miR-377-5p
hsa-miR-3945 hsa-miR-421 hsa-miR-423-5p hsa-miR-425-5p hsa-miR-4253 hsa-miR-4257 hsa-miR-4262 hsa-miR-4273 hsa-miR-4279 hsa-miR-4291 hsa-miR-4293 hsa-miR-4302 hsa-miR-4311 hsa-miR-4423-5p hsa-miR-4425 hsa-miR-4430 hsa-miR-4431 hsa-miR-4438 hsa-miR-4445-5p hsa-miR-449b-3p hsa-miR-4522 hsa-miR-4537 hsa-miR-454-5p hsa-miR-455-3p hsa-miR-4646-5p
hsa-miR-4668-5p hsa-miR-4677-5p hsa-miR-4701-5p hsa-miR-4716-5p hsa-miR-4722-3p hsa-miR-4735-3p hsa-miR-4747-5p hsa-miR-4781-3p hsa-miR-4786-5p hsa-miR-484 hsa-miR-500a-3p hsa-miR-500b-3p hsa-miR-508-5p hsa-miR-513a-5p hsa-miR-5186 hsa-miR-5196-5p hsa-miR-545-5p hsa-miR-548aa hsa-miR-548ac hsa-miR-548ap-3p hsa-miR-548bb-3p hsa-miR-548d-3p hsa-miR-548h-3p hsa-miR-548m hsa-miR-548t-3p
hsa-miR-548z hsa-miR-552-3p hsa-miR-5571-5p hsa-miR-5693 hsa-miR-6077 hsa-miR-6086 hsa-miR-615-3p hsa-miR-627-3p hsa-miR-635 hsa-miR-6499-3p hsa-miR-6501-5p hsa-miR-6512-3p hsa-miR-6516-5p hsa-miR-664a-3p hsa-miR-6720-5p hsa-miR-6727-3p hsa-miR-6733-5p hsa-miR-6739-3p hsa-miR-6739-5p hsa-miR-6747-3p hsa-miR-6751-3p hsa-miR-6757-5p hsa-miR-6774-5p hsa-miR-6778-3p hsa-miR-6801-5p
hsa-miR-6807-5p hsa-miR-6828-5p hsa-miR-6849-3p hsa-miR-6862-5p hsa-miR-6883-3p hsa-miR-7-5p hsa-miR-7114-3p hsa-miR-7151-3p hsa-miR-7156-5p hsa-miR-744-3p hsa-miR-744-5p hsa-miR-761 hsa-miR-764 hsa-miR-766-3p hsa-miR-767-5p hsa-miR-769-5p hsa-miR-7703 hsa-miR-877-5p hsa-miR-9-5p hsa-miR-922 hsa-miR-92a-3p hsa-miR-92b-3p

microRNA set: AP-3 adaptor complex (GO:0030123)
